Aplasia/Hypoplasia involving the skeletal musculature
Homo sapiens, Human Phenotype Ontology gene annotations

Absence or underdevelopment of the musculature.

Identifier: HP:0001460
Synonyms: Absent/small skeletal muscles; Absent/underdeveloped skeletal muscles
Parent terms: is a Abnormality of muscle size
Child terms with annotated genes: Hypoplasia of the musculature (27); Aplasia/Hypoplasia involving the musculature of the extremities (6); Aplasia of the musculature (12)

Genes with this phenotype in their diseases (16):
- B3GALNT2 (beta-1,3-N-acetylgalactosaminyltransferase 2): Walker-Warburg syndrome (ORPHA:899, very frequent)
- SIL1 (SIL1 nucleotide exchange factor): Marinesco-Sjögren syndrome (ORPHA:559, very frequent)
- DAG1 (dystroglycan 1): Walker-Warburg syndrome (ORPHA:899, very frequent)
- CRPPA (CDP-L-ribitol pyrophosphorylase A): Walker-Warburg syndrome (ORPHA:899, very frequent)
- LARGE1 (LARGE xylosyl- and glucuronyltransferase 1): Walker-Warburg syndrome (ORPHA:899, very frequent)
- POMK (protein O-mannose kinase): Walker-Warburg syndrome (ORPHA:899, very frequent)
- POMGNT2 (protein O-linked mannose N-acetylglucosaminyltransferase 2 (beta 1,4-)): Walker-Warburg syndrome (ORPHA:899, very frequent)
- POMT2 (protein O-mannosyltransferase 2): Walker-Warburg syndrome (ORPHA:899, very frequent)
- POMGNT1 (protein O-linked mannose N-acetylglucosaminyltransferase 1 (beta 1,2-)): Walker-Warburg syndrome (ORPHA:899, very frequent)
- B4GAT1 (beta-1,4-glucuronyltransferase 1): Walker-Warburg syndrome (ORPHA:899, very frequent)
- PIEZO2 (piezo type mechanosensitive ion channel component 2): Marden-Walker syndrome (ORPHA:2461, very frequent)
- RXYLT1 (ribitol xylosyltransferase 1): Walker-Warburg syndrome (ORPHA:899, very frequent)
- FKRP (fukutin related protein): Walker-Warburg syndrome (ORPHA:899, very frequent)
- FKTN (fukutin): Walker-Warburg syndrome (ORPHA:899, very frequent)
- POMT1 (protein O-mannosyltransferase 1): Walker-Warburg syndrome (ORPHA:899, very frequent)
- COL4A1 (collagen type IV alpha 1 chain): Walker-Warburg syndrome (ORPHA:899, very frequent)

Further genes annotated to more specific terms (37):
MYMX, FLVCR2, FLNA, ALG9, CHRNG, FBN2, MAP3K7, CHRNA1, TBX5, GLE1, ATP6V0A2, SALL4, MYMK, TPM3, ITGA7, CHRND, REV3L, TPM2, HBB, TBX3, TRPV4, RBM8A, LMX1B, ACTA1, ITPR1,
MYL2, PMP22, TGFBR1, PLXND1, COLEC11, EEFSEC, SCN4A, CHUK, MAP3K20, CAV3, HACD1, SELENON
